GO term: nucleotide catabolic process
Species: Rattus norvegicus
Database: Gene Ontology annotations
Description: The chemical reactions and pathways resulting in the breakdown of nucleotides, any nucleoside that is esterified with (ortho)phosphate or an oligophosphate at any hydroxyl group on the glycose moiety; may be mono-, di- or triphosphate; this definition includes cyclic-nucleotides (nucleoside cyclic phosphates).
Identifier: GO:0009166
Synonyms: nucleotide breakdown; nucleotide catabolism; nucleotide degradation
Parent terms: is a nucleotide metabolic process; is a nucleoside phosphate catabolic process
Child terms with annotated genes: purine nucleotide catabolic process (111); pyrimidine nucleotide catabolic process (16); deoxyribonucleoside triphosphate catabolic process (7); cyclic nucleotide catabolic process (13); ribonucleotide catabolic process (110); diadenosine polyphosphate catabolic process (5); pyridine nucleotide catabolic process (74); flavin adenine dinucleotide catabolic process (1)
Aspect: biological process
Evidence codes: IEA electronic annotation

Genes annotated directly (3):
- Upp2 (uridine phosphorylase 2): involved in, IEA
- Upp1 (uridine phosphorylase 1): involved in, IEA
- Nt5e (5' nucleotidase, ecto): involved in, IEA

Further genes annotated to more specific terms (128):
ENSRNOG00000063421, LOC134481589, Entpd7, Aldob, Pnp, Nt5c, Eno3, Hint1, Pgam1, Pgk1l1, Enpp1, Hk1, Aox1, Aldoart2, AABR07071101.1, Gpi, Galt, Fhit, Aldoa, Nudt9, Gapdhl3, Urad, Ampd3, Nudt15, LOC120096209,
Pfkfb3, Nt5c2, Gapdhl10, Nudt11, Foxk1, Pfkfb1, Pde4d, Gnat1, Tymp, Adpgk, Gapdhs, Mttp, Nudt3, Mir100hgl, Pfkm, Ada, Pde1a, Hprt1, Pkml1, Sarm1, Pfkfb2, LOC134484128, Entpd4, Eno1, Pde2a,
Hk3, LOC120101714, Nt5m, Dut, Dpyd, Galk1, Pgam2, Dnph1, Art2b, Parp14, Lipa, Gapdh, LOC134480898, Entpd6, Gda, LOC134483923, Xdh, Urah, Pde10a, Nt5c1a, Nudt18, Tpi1l2, Upb1, Hspa12a, Tpi1,
Cnp, Gapdhl2, Itpa, Nudt16, Nudt12, Pde4a, Gck, Pde7a, Pfkfb4, Mfsd8, LOC246267, Dctpp1, Nudt17, Hint1l2, Pde4b, Pkm, AABR07028748.1, LOC108352348, Hk2, ENSRNOG00000066746, Pgk2, Bcl2l13, LOC134480667, Nudt4, Vcp,
Pfkp, Nt5c3a, Col6a1, Dpys, Tpi1l1, Entpd5, Samhd1, Pklr, Fkrp, Pde4c, AC110981.1, Foxk2, Ucp2, Bpgm, Eno2, Aldoc, Fabp1, Pde8b, Pde9a, Entpd1, Pde5a, Pgk1, Eno4, Cda, Pfkl,
Nnmt, Hkdc1, Nt5c1b
